Organism: Homo sapiens
Source: Gene Ontology annotations
Aspect: biological process
Evidence codes: IBA biological aspect of ancestor; IEA electronic annotation; IMP mutant phenotype; ISS sequence or structural similarity; NAS non-traceable author statement; TAS traceable author statement

Genes annotated directly (8):
- DNAJC24 (DnaJ heat shock protein family (Hsp40) member C24): involved in, IEA
- DPH1 (diphthamide biosynthesis 1): involved in, NAS PMID:30877278; IEA; ISS; IBA
- DPH2 (diphthamide biosynthesis 2): involved in, NAS PMID:30877278; IMP PMID:32576952; TAS; IEA; 2 more
- DPH3 (diphthamide biosynthesis 3): involved in, IEA; ISS; IBA
- DPH3P1 (diphthamide biosynthesis 3 pseudogene 1): involved in, IEA; IBA
- DPH5 (diphthamide biosynthesis 5): involved in, NAS PMID:15485916; TAS; IEA; ISS
- DPH6 (diphthamine biosynthesis 6): involved in, TAS PMID:23169644; TAS; IBA; IEA
- DPH7 (diphthamide biosynthesis 7): involved in, IMP PMID:19965467; IBA; IEA

Complexes and other annotated entities (1):
- 2-(3-amino-3-carboxypropyl)histidine synthase complex: involved in, NAS PMID:30877278

GO term: protein histidyl modification to diphthamide
The modification of peptidyl-histidine to 2'-(3-carboxamido-3-(trimethylammonio)propyl)-L-histidine, known as diphthamide, found in translation elongation factor EF-2. The process occurs in eukaryotes and archaea but not eubacteria.
Identifier: GO:0017183
Synonyms: peptidyl-diphthamide anabolism from peptidyl-histidine; peptidyl-diphthamide biosynthetic process from peptidyl-histidine; peptidyl-diphthamide formation from peptidyl-histidine; peptidyl-diphthamide synthesis from peptidyl-histidine
Parent terms: is a protein modification process
